microRNA set: Sin3a
Species: Mus musculus
Database: miEAA, miRTarBase mature

microRNAs (12):
mmu-miR-1927, mmu-miR-1930-5p, mmu-miR-329-3p, mmu-miR-362-3p, mmu-miR-377-3p, mmu-miR-466f-3p, mmu-miR-466i-3p, mmu-miR-466m-3p, mmu-miR-466o-3p, mmu-miR-500-3p, mmu-miR-501-3p, mmu-miR-677-5p
